Organism: Danio rerio
Source: Alliance of Genome Resources disease annotations
Evidence codes: IEA electronic annotation

Associated genes (40):
- adss1 (adenylosuccinate synthase 1): marker via orthology, IEA based on Adss1 (Rno)
- adss2 (adenylosuccinate synthase 2): marker via orthology, IEA based on Adss2 (Rno)
- agps (alkylglycerone phosphate synthase): implicated via orthology, IEA based on Agps (Rno)
- atrx (ATRX chromatin remodeler): marker via orthology, IEA based on ATRX (Hsa)
- ccl35.2 (chemokine (C-C motif) ligand 35, duplicate 2): marker via orthology, IEA based on Ccl2 (Rno)
- ccl38.1 (chemokine (C-C motif) ligand 38, duplicate 1): marker via orthology, IEA based on Ccl2 (Rno)
- ccl38.6 (chemokine (C-C motif) ligand 38, duplicate 6): marker via orthology, IEA based on Ccl2 (Rno)
- ccng1 (cyclin G1): implicated via orthology, IEA based on CCNG1 (Hsa)
- cdkn1a (cyclin dependent kinase inhibitor 1A): marker via orthology, IEA based on CDKN1A (Hsa)
- ctnnb1 (catenin beta 1): marker via orthology, IEA based on CTNNB1 (Hsa)
- ctnnb2 (catenin, beta 2): marker via orthology, IEA based on CTNNB1 (Hsa)
- dpyda (dihydropyrimidine dehydrogenase a): implicated via orthology, IEA based on Dpyd (Rno)
- dpydb (dihydropyrimidine dehydrogenase b): implicated via orthology, IEA based on Dpyd (Rno)
- egfra (epidermal growth factor receptor a (erythroblastic leukemia viral (v-erb-b) oncogene homolog, avian)): marker via orthology, IEA based on EGFR (Hsa)
- egfrb (epidermal growth factor receptor b (erythroblastic leukemia viral (v-erb-b) oncogene homolog, avian)): marker via orthology, IEA based on EGFR (Hsa)
- erbb3a (erb-b2 receptor tyrosine kinase 3a): marker via orthology, IEA based on ERBB3 (Hsa)
- erbb3b (erb-b2 receptor tyrosine kinase 3b): marker via orthology, IEA based on ERBB3 (Hsa)
- erbb4a (erb-b2 receptor tyrosine kinase 4a): marker via orthology, IEA based on ERBB4 (Hsa)
- erbb4b (erb-b2 receptor tyrosine kinase 4b): marker via orthology, IEA based on ERBB4 (Hsa)
- fus (FUS DNA/RNA binding protein): marker via orthology, IEA based on FUS (Hsa)
- hif1aa (hypoxia inducible factor 1 subunit alpha a): marker via orthology, IEA based on HIF1A (Hsa)
- hif1ab (hypoxia inducible factor 1 subunit alpha b): marker via orthology, IEA based on HIF1A (Hsa)
- hspb1 (heat shock protein family B (small) member 1): implicated via orthology, IEA based on HSPB1 (Hsa)
- kdr (kinase insert domain receptor (a type III receptor tyrosine kinase)): marker via orthology, IEA based on KDR (Hsa)
- kita (KIT proto-oncogene, receptor tyrosine kinase a): marker via orthology, IEA based on KIT (Hsa)
- kitb (KIT proto-oncogene, receptor tyrosine kinase b): marker via orthology, IEA based on KIT (Hsa)
- knl1 (kinetochore scaffold 1): implicated via orthology, IEA based on KNL1 (Hsa)
- mdm2 (MDM2 proto-oncogene): implicated via orthology, IEA based on MDM2 (Hsa)
- met (MET proto-oncogene, receptor tyrosine kinase): marker via orthology, IEA based on MET (Hsa)
- nras (NRAS proto-oncogene, GTPase): implicated via orthology, IEA based on Nras (Rno)
- pcna (proliferating cell nuclear antigen): marker via orthology, IEA based on PCNA (Hsa)
- pdhx (pyruvate dehydrogenase complex component X): implicated via orthology, IEA based on PDHX (Hsa)
- ptprb (protein tyrosine phosphatase receptor type b): implicated via orthology, IEA based on PTPRB (Hsa)
- ptprbl (protein tyrosine phosphatase receptor type B, like): implicated via orthology, IEA based on PTPRB (Hsa)
- rb1 (retinoblastoma 1): marker via orthology, IEA based on RB1 (Hsa)
- si:ch73-383l1.1 (si:ch73-383l1.1): marker via orthology, IEA based on ERBB4 (Hsa)
- srebf2 (sterol regulatory element binding transcription factor 2): implicated via orthology, IEA based on SREBF2 (Hsa)
- tfr1a (transferrin receptor 1a): marker via orthology, IEA based on TFRC (Hsa)
- tfr1b (transferrin receptor 1b): marker via orthology, IEA based on TFRC (Hsa)
- tp53 (tumor protein p53): implicated via orthology, IEA based on Tp53 (Rno); IEA based on TP53 (Hsa) | marker via orthology, IEA based on TP53 (Hsa)

Further genes annotated to more specific terms (127):
alp3, alpi.1, alpi.2, angpt2a, aspscr1, baxa, baxb, bptf, brca2, cad, cbl, ccr11.1, ccr2, cdc42, cdc5l, cdkn2, cga, chek2, cited2, col1a1a, col1a1b, col2a1a, col2a1b, creb1a, creb1b,
cxcr4a, cxcr4b, ddit3, ddr1, dicer1, dnd1, e2f1, efemp2a, efemp2b, eftud2, egr1, ercc1, ewsr1a, ewsr1b, ext1a, ext1b, ezh2, fgf2, fgf8a, fgf8b, fgfr2, fgfr3, flt1, foxo1a, foxo1b,
foxo3a, foxo3b, gpc3, grtp1a, grtp1b, gstm.1, gstm.2, hsd17b10, igf2a, igf2b, il22, il6, insra, insrb, kcnn4, kiss1, kras, lzic, med12, mlh1, mmp2, msh2, msh6, mthfr, mtor,
mxi1, myca, mycb, nlrc11, nlrc8, nlrc9, nme2a, nme2b.1, nme2b.2, nr4a3, pax3a, pax3b, pax7a, pax7b, pdgfba, pdgfbb, pdgfra, pdgfrb, pgm1, pgm3, pik3ca, pitx2, ppargc1a, pth1a, pth1b,
rac1a, rac1b, rnasel2, rnasel3, sall4, serpinf1, si:ch211-181d7.1, si:ch211-181d7.2, si:ch211-196h16.5, si:ch211-226m16.2, si:dkey-121n8.7, slc67a1, smad2, smarcb1a, smarcb1b, ss18, stat3, taf15, tert, tnfrsf1a, top6bl, tymp, vegfaa, vegfab, wnt2ba,
wnt2bb, xrn2

Disease: sarcoma
A cell type cancer that has material basis in abnormally proliferating cells derives from embryonic mesoderm.
Identifier: DOID:1115
Synonyms: connective and soft tissue neoplasm; sarcomas; tumor of soft tissue and skeleton
Parent terms: is a cell type cancer; is a Connective and Soft Tissue Neoplasms
Child terms with annotated genes: angiosarcoma (9); bone sarcoma (41); malignant fibrous histiocytoma (3); leiomyosarcoma (7); central nervous system sarcoma (1); breast sarcoma (4); germ cell and embryonal cancer (51); fibrosarcoma (9); Ewing sarcoma (4); liposarcoma (3); muscle cancer (18); carcinosarcoma (3); alveolar soft part sarcoma (1); endometrial stromal tumor (2); synovial sarcoma (3); epithelioid sarcoma (2); Kaposi's sarcoma (6); myeloid sarcoma (4); undifferentiated sarcoma (3)
